# Lung Injury

Organism: Homo sapiens
Source: Harmonizome dataset DisGeNET Gene-Disease Associations
Set type: disease
Association: gene-disease associations curated from genetic association studies
Measurement: genetic association by data aggregation from genome-wide association and other genetic association studies

Genes (30):
- AGER (advanced glycosylation end-product specific receptor)
- AHR (aryl hydrocarbon receptor)
- ALB (albumin)
- CCL2 (C-C motif chemokine ligand 2)
- CCL3 (C-C motif chemokine ligand 3)
- CCL4 (C-C motif chemokine ligand 4)
- CXCR2 (C-X-C motif chemokine receptor 2)
- CYP1A1 (cytochrome P450 family 1 subfamily A member 1)
- CYP1A2 (cytochrome P450 family 1 subfamily A member 2)
- ELF3 (E74 like ETS transcription factor 3)
- ESR2 (estrogen receptor 2)
- FGF7 (fibroblast growth factor 7)
- FIS1 (fission, mitochondrial 1)
- GSR (glutathione-disulfide reductase)
- HMOX1 (heme oxygenase 1)
- IGF2 (insulin like growth factor 2)
- IL6 (interleukin 6)
- MME (membrane metalloendopeptidase)
- NFKBIA (NFKB inhibitor alpha)
- NGF (nerve growth factor)
- NQO1 (NAD(P)H quinone dehydrogenase 1)
- NTRK1 (neurotrophic receptor tyrosine kinase 1)
- PDGFD (platelet derived growth factor D)
- PLAU (plasminogen activator, urokinase)
- SIRT1 (sirtuin 1)
- TGFA (transforming growth factor alpha)
- TLR4 (toll like receptor 4)
- TNC (tenascin C)
- TNF (tumor necrosis factor)
- TNFRSF1A (TNF receptor superfamily member 1A)

Link: https://www.disgenet.org/browser/0/1/0/C0273115
